Organism: Caenorhabditis elegans
Source: Gene Ontology annotations
Aspect: molecular function
Evidence codes: IEA electronic annotation

Genes annotated directly (1):
- Y37E11B.5 (tRNA-dihydrouridine(47) synthase): enables, IEA

GO term: mRNA dihydrouridine synthase activity
Catalysis of the reaction: mRNA-uracil + NAD(P)+ = mRNA-dihydrouridine + NAD(P)H+ + H+.
Identifier: GO:0106414
Parent terms: is a RNA dihydrouridine synthase activity
